N-acetylneuraminate metabolic process
Danio rerio, ZFIN single-gene phenotypes, by affected structure or process

The chemical reactions and pathways involving N-acetylneuraminate, the anion of 5-(acetylamino)-3,5-dideoxy-D-glycero-D-galacto-non-3-ulosonic acid.

Identifier: GO:0006054
Synonyms: N-acetylneuraminate metabolism
Parent terms: is a amino sugar metabolic process; is a carboxylic acid metabolic process
Aspect: biological process

Genes whose perturbation gives this phenotype (1):
- tp53 (tumor protein p53): (increased rate) tp53<zdf1/zdf1> ZDB-PUB-220108-1
